# MP:0005616 decreased susceptibility to type IV hypersensitivity reaction

Organism: Mus musculus
Source: Enrichr library MGI Mammalian Phenotype 2017
Set type: genes associated with a phenotype

Genes (51):
Ahr, Anxa5, Apoe, B4galt1, CCL13, Ccl17, Ccl5, Ccr7, Cd44, Cd74, Cd83, Clec4d, Cxcl10, Eef1a2, Ephb6, F2rl1, Fcer1g, Fut7, HLA-DMA, Icam1, Ido1, Ido2, Ifng, Ifngr2, Ighm,
Il12b, Il15, Il1b, Il1r1, Il21r, Il3, Il34, Itgb2, Mmp19, Mmp3, Nlrp3, Npy1r, Ptgdr2, Ptger1, Ptger4, Pgf, Pycard, Rag2, Relb, Selp, Sema4a, Spp1, Tnf, Tnfsf4, Trip10,
Tyrobp
